GO0034349 glial cell apoptotic process
Rattus norvegicus, miEAA, miRWalk GO mature

microRNAs (4):
- rno-miR-133a-3p
- rno-miR-1-3p
- rno-miR-16-5p
- rno-miR-15b-5p
